Organism: Danio rerio
Source: Gene Ontology annotations
Aspect: biological process
Evidence codes: IBA biological aspect of ancestor

Genes annotated directly (3):
- smpd2b (sphingomyelin phosphodiesterase 2b): involved in, IBA
- sgpl1 (sphingosine-1-phosphate lyase 1): involved in, IBA
- smpd2a (sphingomyelin phosphodiesterase 2a): involved in, IBA

Further genes annotated to more specific terms (13):
- galcb (galactosylceramidase b)
- galca (galactosylceramidase a)
- gla (galactosidase, alpha)
- smpd1 (sphingomyelin phosphodiesterase 1)
- neu3.5 (sialidase 3 (membrane sialidase), tandem duplicate 5)
- acer2 (alkaline ceramidase 2)
- gba1 (glucosylceramidase beta 1)
- smpd4 (sphingomyelin phosphodiesterase 4)
- asah2 (N-acylsphingosine amidohydrolase 2)
- smpdl3a (sphingomyelin phosphodiesterase acid like 3A)
- gba2 (glucosylceramidase beta 2)
- smpdl3b (sphingomyelin phosphodiesterase acid like 3B)
- smpd5 (sphingomyelin phosphodiesterase 5)

GO term: sphingolipid catabolic process
The chemical reactions and pathways resulting in the breakdown of sphingolipids, any of a class of lipids containing the long-chain amine diol sphingosine or a closely related base (a sphingoid).
Identifier: GO:0030149
Synonyms: sphingolipid breakdown; sphingolipid catabolism; sphingolipid degradation
Parent terms: is a sphingolipid metabolic process; is a lipid catabolic process
Child terms with annotated genes: sphingomyelin catabolic process (5); glycosphingolipid catabolic process (6); ceramide catabolic process (7)
